GO term: nitrite transmembrane transporter activity
Species: Aspergillus nidulans FGSC A4
Database: Gene Ontology annotations
Description: Enables the transfer of nitrite (NO2-) ions from one side of a membrane to the other.
Identifier: GO:0015113
Parent terms: is a transmembrane transporter activity
Aspect: molecular function
Evidence codes: IEA electronic annotation

Genes annotated directly (2):
- crnA (nitrate transporter crnA): enables, IEA
- ANIA_00399 (protein nrtB): enables, IEA
